# nutrition disease

Organism: Homo sapiens
Source: Harmonizome dataset DISEASES Experimental Gene-Disease Association Evidence Scores
Set type: disease
Association: gene-disease associations by integrating evidence from experimental studies
Measurement: genetic association by data aggregation from genome-wide association and other genetic association studies

An acquired metabolic disease that is characterized by an insufficient intake of food or of certain nutrients, by an inability of the body to absorb and use nutrients, or by overconsumption of certain foods. (Human Disease Ontology, DOID_374)

Genes (144):
GC, CETP, COBLL1, RSPO3, ZPR1, NADSYN1, VEGFA, G6PC2, SPC25, TBX15, NFE2L3, PKD1L2, LIPC, CYP2R1, GCKR, DNM3, PIGC, ITPR2, LIN7C, ADAMTS9, TF, GNPDA2, MTNR1B, HOXC13, HFE,
LPL, GCK, MLXIPL, TFAP2B, ZNRF3, SH2B1, TMPRSS6, CAMK2B, APOB, EDC4, KCNMA1, NISCH, ABCA1, BUD13, NR1H3, OLFM4, FTO, CPEB4, HOXB5, MTCH2, PAX5, MSRA, TOMM40, MICB, KCTD15,
RPS17P5, SLC30A10, GALNT2, NCAM2, PPP4R3B, MRPS22, NRXN3, NEGR1, SPRY2, ASAH1, PKHD1, INHBB, GDAP1, CHD2, TBCE, NPC1, ARG1, SOX6, BCDIN3D, FADS2, FADS1, TMEM258, LHFPL3, TCF7L2, PCDH9,
TTC28, WWOX, ZNF248, ALPK1, SV2C, CMYA5, ITPR3, EML6, ENG, ATP2A1, STK33, FAIM2, MAP1A, CDH12, DARS1, SFRP2, CAMK1G, EIF4E3, EXOC4, HERPUD1, HOXB1, SAMD13, STOML3, LCT, MDFIC,
ANO3, MEX3B, LRRFIP1, PKP1, RARB, COL21A1, ANKDD1B, FBN2, APOC1, PFKP, RGS6, MACROD2, DIRAS2, KDM4C, PALD1, RFTN1, NAALADL2, OVCH2, THEMIS, ARHGAP12, HDAC4, MLN, PKMYT1, ST3GAL1, DYRK1A,
FAT1, GIT2, KCTD8, LIPA, TRUB2, MC4R, IFITM8P, IFIT1, POC5, CYB5R2, HCN4, INO80D, NRXN1, SHOC1, ENPP2, CRTAC1, SACK1B, CFAP418, HOXB3
